# Gata3 (GATA binding protein 3) (part 3 of 4)

Organism: Mus musculus
Source: TFLink, small- and large-scale evidence

Targets, continued:
Nanos2, Dph7, Wdr46, Wdr12, Disp1, Mpnd, Prrx1, Rit2, Cops3, Eif1ad, Ube2b, Ndufb6, Btnl6, U2surp, Usp11, Pcyt1a, Rps12, Rnase6, Tfb2m, Or4a77, Otud6b, Ifngr1, Bdnf, Fes, Cyb561d2,
B3galnt1, Mid1ip1, Ccnk, Tmem167b, Fam209, Gpatch2, Tefm, Pole2, Arhgef1, Clvs2, Mdga1, Ggact, Atp10d, Miga1, Rwdd2b, 3110070M22Rik, P2ry12, Vcl, Gpr15lg, Jmy, Map3k6, Bmi1, Fermt3, Sytl3, Rab8b,
Cyp2d26, Adam9, Itgb7, Kcnq4, Fut10, Tubg2, S100a10, Tnr, Sds, Copg1, Tmed2, Loxl4, Lrch4, Pdxp, Pdzk1, Pcdh11x, Uvssa, Aamp, Cdrt4, Dnah1, Acvr1b, Phyh, E2f7, Frrs1l, Traj40,
Spata45, Ets2, Thap2, Wif1, Ppp2r3c, Ptpn23, Rexo5, Pdpr, Gm10643, Dhdds, Ankrd63, Rassf2, Ccdc126, Zfp407, Zbtb5, Ttll1, Gm10190, Serf2, Plac1, Dtl, Klhl25, Cckar, Nptxr, Zfp652, Prkag2,
Ccdc163, H2ac7, Pik3r1, Myh13, Psmd4, Rin3, Prkab2, Pyroxd1, Ccnyl1, Actl6a, Bpnt2, Hdhd2, Adgrl1, Rbm5, Snai3, Dcst1, Eif2b3, Tmem70, Nek10, Odf4, Ptpa, Chchd5, Gsr, Tspan13, Akr1b10,
Xylt2, Gdpd1, Wdr62, Batf3, Psma7, Slc5a8, Dzank1, Pprc1, Ltk, Ssc4d, Plch2, Tbc1d23, Scn10a, Dgat2, Dstyk, Srebf1, Mgl2, 9130213A22Rik, Gpatch4, Ubn1, Itga7, Nrm, Sacs, Rasl11b, Atxn7l1,
Wdfy1, Ltb4r1, Lasp1, Slc23a2, Wdr90, Ints9, Tecpr2, Mettl4, Zfp46, Sun1, Exosc3, Timm10, Rgs9bp, Ehhadh, Etfa, Dcun1d2, Lamtor4, Tgfa, Lrpap1, Dek, Mocs3, Larp4, C2cd2, Cers5, Ddx6,
Vps8, H2bc14, Nfatc3, Tarbp2, Slc51b, Mettl15, Eef1g, Kalrn, Exph5, Arfgap2, Cse1l, Ormdl3, U2af2, Adcy10, Odf2, Alg1, Rara, Bloc1s3, Ro60, Or4a76, Kcmf1, Fgf11, Cep20, Poldip2, Nf1,
Cacna1c, Rfxank, Slurp1, Gpcpd1, Sit1, Elavl1, Brd7, Fcf1, Lrwd1, Oas1b, Abi3, Snai2, Kdelr1, Micu2, Gp1ba, Tmem220, Pigt, Rasl11a, Tor4a, Taok3, Hnrnpdl, Zfp763, Skic8, Larp1b, Zfp414,
Fads6, Lrrc45, D130043K22Rik, Napa, Gjb1, Clec4a2, Slc43a2, Mat2b, Trappc13, Snx14, Arfip1, Xrcc1, Zmat5, Mcub, Cbx6, Itga4, Lctl, Nup88, Espn, Fam81a, Ankfn1, Fkbp14, Bace1, Inpp4b, Ttll9,
Papola, Sergef, Rbm39, Arl5a, Stk4, Trim37, Lmnb1, Rhoh, Atad5, Rfx7, Cactin, Txndc5, Tceanc2, Carinh, Dgkh, Rundc3b, Ppm1j, Pdap1, Dync2li1, Cdr2, Scrn3, Setmar, Cldn9, Scd4, Wac,
B4gat1, Erbb3, Tap1, Avpr2, Kat2b, Scn2a, Mtx2, Nectin4, Itprid2, Mink1, Camta1, Zfp644, Gpd1l, Scamp2, Dcun1d3, Btg4, St3gal5, Ano4, Pts, Dennd5a, Ppp1r9a, Trbv12-2, Prss44, Get4, Svbp,
Cttn, Lrrc14, Phc2, Ntf5, Herc4, E2f3, Slc27a2, St8sia6, Saxo2, Csf1, Cenpn, Rpe, Krtcap2, Cct4, Slc15a3, Rpusd4, Actr2, Herpud1, Mettl3, Tbx10, Tent5a, Man2a2, Pcyox1l, Rusf1, 3830408C21Rik,
Mbnl3, Zfp7, Snrpe, Krt24, Akirin1, Armcx1, Map7, Selenoo, Gtf3c1, Atmin, Zfp467, Mccc1, Fbxo4, Malsu1, Usp10, Dhx29, Azin1, Epha2, Cyp2w1, Spem2, Pja1, Zfp972, Podnl1, Wnt5b, Yju2b,
Nkapl, Cnot6l, Ppp2cb, Fam171a1, Thrb, Vav1, Rtf1, Spata2l, Mybbp1a, Qng1, Lta4h, Rbbp5, Mad2l1bp, Rsl1d1, Rmc1, Clec2d, Rbp2, Gtf2ird1, Gsn, Ermn, Brca1, Calr, Rpf2, Pnp, Sdhd,
Dram1, Ddias, Kif2c, Mmaa, Gp6, Pfkfb3, Cideb, Baiap2, Use1, Capn15, Lrr1, Icmt, Acads, Pptc7, Myef2, Pcnx3, Chrdl2, Psmg4, Mmut, Cyb5d2, Cramp1, Mdc1, Gm29394, Pnma1, Glrx2,
Kcnk5, Ociad1, Cryba4, Arl6ip4, Zfp988, Zfp513, Ctsg, Carm1, Ralbp1, Tmcc1, Ric3, Saysd1, L3mbtl3, Ncf1, Rdh12, Cdca5, Gimap3, Nmur1, Id1, Tysnd1, Desi2, Amdhd1, Mapk14, Rbp7, Ar,
Zfp11, Fam120b, Ptpn18, Ank3, Tle2, Vkorc1l1, Ube2n, Lrch3, Qsox2, Gbf1, Myo1e, Ascc1, Ttc34, Stxbp5, Crebrf, Atp1b3, Zfp882, Mrpl37, Shoc2, Cdc20b, Zfp839, Foxa3, Smim29, Pcdhga8, Plxnb2,
Pik3r5, Trim2, Fbxw9, Mex3c, Cfap144, Rab10, Cnksr1, Akr1b1, Naa50, Cfap97d1, Gramd1c, Stk3, Nenf, Nmrk1, Pan3, Iyd, Arhgap30, Ms4a4a, Pip4k2c, Bet1l, Chmp2a, Nox3, Ghitm, Iqce, Cited2,
Klrc1, Epb41, Fcho2, Vpreb1a, C1d, Kctd9, Zfp410, Rgl1, Dcph1, Ctnnbl1, Hacd3, Tmx2, Slc41a2, Mllt1, Zc4h2, Ctu1, Slc38a4, Sdhaf2, Zfp54, Mrpl42, Celsr3, Fzd8, Eif3h, Prkx, Arnt2,
Gpx1, Mib1, Zfp689, Neurl2, Gm9817, Cdt1, C2cd3, Lamb3, Tmem9, Arg2, Pet100, Pygo2, Anapc5, Dusp23, Nck1, Samd7, Id3, Tex50, Shc1, Zfp747, Bmal1, Gas7, Fam98b, Swap70, 2310009B15Rik,
Spata17, Slf1, Cdk5r2, Cimip3, Cd300ld3, Fam187b, Virma, Gmfb, Gemin8, Irf2bpl, Galr3, Cdv3, Nifk, Tmod4, Slc38a2, Rbak, Smug1, Ndufb9, Prr7, Trgv4, Klhl21, Tia1, Septin6, Pknox1, Apobr,
Gkap1, Zfyve16, Gch1, Ywhae, Taf12, Clec10a, Pik3ip1, Lilra6, Hrh2, Pdcd2l, Dpysl5, Nudt18, Scpep1, Plaa, Dazap2, Pcyox1, Glb1l, Prss40, Usp35, Tor1aip2, Dgke, Spry2, Snx18, Rars2, Aspscr1,
Trip10, Ube2r2, Kcnk10, Ifitm3, Bmp7, Ercc6l2, Mllt6, Lmo7, Plcl1, Or2ag19, Psme3ip1, Slc39a7, Nucks1, Nsa2, Enpp1, Cripto, Rnf183, Syn3, Tardbp, Rhbdf2, Ttc3, Scn1b, Elf4, H2ac25, Sgo1,
Dsn1, Mus81, Lzts2, Gm10642, Atp5f1c, Ecsit, Ttll11, Kifc3, Tubgcp3, Mlycd, Gfod1, Pcdhb3, Dtwd1, Sinhcaf, Tut7, Arih1, Ccdc22, Rab5if, Mettl22, A930002H24Rik, Trav1, Prop1, Pced1a, Nubp1, Spatc1l,
Tal2, Zdhhc23, Cep57l1, Drap1, Sec23a, Rpl19, Nr1d1, Atosa, Matr3, Usp2, Nuggc, Ltv1, Ccdc62, Supt3, Gm17571, Casd1, Sh2b1, Slc9a8, Ankdd1b, Prmt7, Kxd1, Wars1, Anapc4, Slc29a1, Ythdc1,
Cct8, Ndrg4, 4933427D14Rik, Bub1b, Ccl3, Ccdc198, Tmsb10, Prxl2c, Pheta2, Or2ag18, Prune1, Rnpepl1, Cenps, Mfn1, Lhfpl6, Prrt2, Neto1, Smg5, Gm28053, Nfyc, Nubpl, Adam33, Cul4a, Asb15, Trmt2a,
Fbxl21, Rac3, Lrrc28, Caskin1, Cc2d1a, Ifi27l2b, Sema4f, Ctcf, Cdh1, Nosip, Abcf2, Fads2, Or2b11, Nutm1, Psme3, Wdr11, Tedc2, Ccdc136, Ndfip2, Plekhg3, Wdr93, Aqr, Tbxas1, Kif17, Faim,
Cnbp, Araf, Trim35, Itfg2, Nsd3, Ldhb, Esco2, Commd10, Sema3f, Mtdh, Samd14, H2bc3, Mbnl1, Abcg3, Ndrg3, Soat2, Gm525, Osgin1, Cnn3, Slc46a1, Cd82, Zscan22, Pemt, E2f5, Gm10428,
Ccr6, Sdhaf3, Rnmt, Srd5a1, Slc31a1, Rmi1, Ak9, Tmem101, Stard5, Lman2l, Maip1, Ppp2r1a, Gli2, Slx4ip, Ndufa12, Slc18a2, Rnf216, Sbf2, Slc2a3, Ppp1r3c, Tigd4, Wdfy4, Slc35b1, Irf3, Nme6,
Zc3h3, Bfsp2, Tpi1, Pde7a, Zfp938, 4833439L19Rik, Bdp1, Trbv13-1, Dhrs7b, Gramd1a, Tmbim6, Pde1b, Gtf3c2, Snrpb2, Rbm4, Scg3, Shisa9, Cdnf, Fli1, Rnd2, Ggta1, Taf13, Bcl2a1d, Zfand3, Adra2c,
Rps16, Lct, Tspan17, Pin1, Mrpl51, Cpsf4l, Mtarc1, 1700025C18Rik, Etv1, Brox, Or51a10, Tmem69, Rpn2, B3glct, Itgae, Efcab11, Dram2, Ncoa1, Mtnd1, Tgif2, Cntnap5c, Zfp113, Sipa1l3, Mlkl, Snx17,
Maskbp3, Tmeff2, Oplah, Selenbp2, Samsn1, Wrn, Or13a18, Pars2, Brd2, Carmil1, D330020A13Rik, Sycp2l, Nsmce4a, Cox6c, Arl15, Celsr1, Calca, Kat8, Rasgrf1, Timm8b, Sap30, Sh3bp5, Muc19, Sec61a1, Sufu,
Llgl2, Arv1, Zfp385b, Rubcnl, Exosc9, S100a4, Plekhf2, Ubac2, Dnaja1, Gk5, Sh3rf1, Naxe, Cenpf, B230307C23Rik, Stat5a, Pilrb1, Ramac, Cntnap2, Fstl3, Igf2bp3, H2ac21, Chek1, Zfp81, Gm3625, Psmc6,
Dusp13, Zfp770, Commd2, Phf23, Supv3l1, Zfp628, Extl2, Snx13, Wdr25, Cuedc1, Rasgrp4, Egr2, Trav13-5, Szt2, Tmem161a, Iws1, Nkg7, Prom2, Hexb, Il1rap, Itpripl1, Degs1, Kbtbd3, Txnl1, Gm9949,
Cep95, Cdk2, Angptl4, Nus1, Gcnt4, Trp53bp1, Shmt2, Ankrd48, Prpf4, Gpr161, Rpap3, Kctd10, Fdx2, Son, Rcan1, Scin, Grhl2, Tasp1, Mlx, Htra1, Misp3, Mtpap, Zmiz1, Nkx2-6, Khdrbs1,
Tbrg4, Hebp2, Gm43552, Zc3h13, Rbmxl1, Ldah, Slc25a36, Ddx19b, Dnase1l3, Rsrc1, Efcab14, Pole4, Cd93, Emsy, Sh3tc1, Jarid2, Tubb2a, Wdr83os, Xpo4, Sp140, Tap2, Klc2, Slc13a1, Gpatch3, Cilk1,
Snai1, Smim19, Wdr3, Ext1, Cemip, Hdc, Mphosph9, Pde7b, Papss1, Mindy3, Shank3, Ugp2, Spop, B4galnt1, Depdc5, Tsacc, Myo5b, Tent5d, Rabep1, Bcl2l13, Usp53, Decr1, Runx3, Nek1, Borcs8,
Dlg3, Gm28042, Eml3, Bod1l, Hmgcl, Galc, Adm, Ssmem1, Smc6, Ulk3, Rbm28, Nceh1, Ezh1, Tmem132d, Pirb, Eloc, Ubxn7, Yipf4, Mab21l4, Fyco1, Phlda1, Hnrnpk, Ifih1, Ell3, Brpf1,
Gatb, Cstf2t, Ms4a6d, Hectd2, Polg2, Irf1, Gga3, Slc35b2, Tmem120a, Ston1, Spdye4b, Me1, Icam1, Dnph1, Zfp346, Aldoc, Ubash3b, Slc25a39, Ergic3, Ftsj3, Ube2z, Galnt7, Arf3, Qtgal, Fam110b,
Lcn9, Slc38a11, Ythdf3, Lrfn3, Kifap3, Ywhaq, Nrf1, Slc45a4, Jade1, Spopl, Rictor, Tmbim4, Ncln, Cux2, Tmem116, Hoxd8, Ulk2, Magi2, G430095P16Rik, Pdzd8, Dars2, Atp5f1d, Atp8b4, Focad, Tmem150c,
Ccl6, Mpp2, B230104I21Rik, Zfp236, Mroh1, Efcc1, Iba57, Selenot, Gm12185, Ctso, Sapcd1, Adgrf3, Pak6, Sarm1, Calm2, Setdb2, Dgkz, Fxyd4, Usp24, Adprh, Herc6, Zfp872, Nphp3, Rif1, Clcn6,
Cacul1, Piezo1, Tmem144, Wee1, Smarcal1, Exoc8, Zfp592, Trim23, Pcmt1, Gm43738, Strbp, Smarce1, Ccr5, Rxrg, Cd2ap, Tcp11l1, Polr1c, Usp37, Ovol3, D5Ertd579e, Lrrtm3, Plk2, Plxnc1, Trav12-1, Rsph3b,
Fkbp2, Stag3, Nt5m, Ablim3, Mindy2, Cenpu, Psmc3, Zfp82, Tmem79, H2bc18, Lgr4, Btbd3, Actn4, Rogdi, Mterf2, Vps11, Bcorl1, Ube3a, Isyna1, Zcwpw1, Olr1, Zfp790, Clhc1, Bard1, Dab2,
Zap70, Dhx32, Neurod4, Hexa, Hcfc2, Pafah1b3, Dgcr6, Sh3bp2, Dpp9, Czib, Tespa1, Alox12b, Xrcc4, Zgrf1, Ercc1, Akr1a1, Foxp3, Cadm4, Tatdn3, Hmcn1, Manea, Cdk9, Ehd1, Wipi2, Pkmyt1,
Rbpms2, Cdiptos, Anapc15, Tbc1d17, Cebpg, Mtnd6, Gm20708, Tmem9b, Mertk, Cd3g, Zdhhc9, Rab11fip1, E030030I06Rik, 2310022A10Rik, Ttn, Acot8, Zfp764l1, Cyp2b23, Brf2, Ireb2, Mst1, Gtf3c3, Fam13b, Tango6, Snupn,
Lrp2, Lilrb4b, Tmem191, Otx1, Tm4sf20, Zfp65, Fxn, Ap2s1, Ptrh2, Tnfrsf22, Prkcz, Taf4, Crb1, Zswim6, Rtcb, Tmem67, Zscan25, 2510039O18Rik, Hnrnpab, Faf2, Slc1a2, Ppp1r16a, Manba, Foxn2, Rab40c,
Wscd2, Dux, Rangap1, Tob2, Asap3, Dop1a, Sp4, Rnf145, Ctdp1, Armc1, Arpc5l, Snrpa1, Tsc22d1, Cfap57, Rasd1, Adamts17, C1ql3, Dctn3, Mdfic, Cep164, Esrrg, Efcab9, Hadha, Oscar, Lonp2,
Rapsn, Ssbp2, Aebp2, Cage1, Spdya, Unc119b, Rnaseh2c, Cks2, Dapk2, Zfp85, Zfp1004, Ppp2ca, Ly75, Phf12, Ncapg, Zfp110, Trmt5, Taf15, Gpr85, Rab40b, Tff1, Abcd3, Ddx3x, Ckap5, Oasl1,
Apaf1, Igsf11, Hs3st3b1, Rft1, Gps1, Loricrin, Stk24, Nsf, Irgm1, Rnasek, Kiz, Parg, Senp7, Snx4, Mecr, Glo1, Nfs1, Sec11c, Nkd2, Tle7, Ndufaf7, Or4c10b, Pank2, Chn2, Rpl37,
Ado, Ube2k, Havcr2, Caap1, Slc10a6, Gsdme, Dnah7a, Bin2, Lzic, Maml3, Spo11, Emx2, Rock2, Lcor, Inca1, Zfp663, Mrps7, Masp1, Rnf168, Slc35e2, Rasal1, Prkar2a, Ppp1r11, Gprc5a, Malt1,
Acot9, Cpn1, Sf1, Zbtb1, Zbtb18, Edrf1, Pknox2, Jhy, Samd15, Mis12, Prkag1, Fgf10, Baz2a, Mbd6, Zfp800, Cemip2, Rreb1, Chrm5, Syk, Zyg11a, Rabl2, Slfnl1, Zfand1, Nkrf, Iffo2,
Plrg1, Dlk2, Elof1, Maco1, Gucy2f, Kpna4, Qser1, Gemin5, Timm21, Harbi1, Bub3, Adarb1, Psma5, Zkscan7, Ldb3, Spata24, Clpb, Trak2, Ldhd, Rgs10, Incenp, G6pdx, Foxj3, Adgrl3, Hap1,
Ankrd11, Ppp2r3a, Sell, Slc2a5, Cd96, Narf, Uqcc1, Spef1, Hrh4, Zfp541, Spout1, Napsa, Cstdc4, Ccl9, Aldoa, Osbpl8, Bmp2k, Siglece, Prdx5, Acvr1c, Fkbpl, Bmf, Smc3, Septin2, Gsdmd,
Atp4a, Ctbs, Mkrn1, Bnip1, Rexo1, Slc39a9, Spg11, Itih1, Rnh1, Gm21992, Shc4, Gdf9, Trappc6a, Arhgef40, Rad23a, Rps3, Pim2, Brd9, Myb, Polr2f, Vps26c, Usp25, Dock5, Psap, Stard13,
Gtf2a1, Cdc37l1, Ppp1r2, Tgfbrap1, Cacna2d4, Akna, Gngt2, Plxna1, Ube2e3, Dnai3, Phf24, Dixdc1, Dnaja3, Gpatch8, Zfp335, Fam53a, Tsga13, Als2cl, Mknk2, Rap2a, Rnf6, Smarcc1, Ak6, Cyp2ab1, Tut4,
Prss46, Rbm6, Pex16, Vps18, Sertad4, Lrrc61, Preb, Iqcg, Slc37a4, Arl2, Lbr, Ppp2r3d, H2az1, Mier1, Gpd2, Sipa1l1, Mrps18c, Tmem45a, Cog6, Erc1, Ccdc9b, Chd4, Fbxw5, Pstpip1, Epm2a,
Maged2, Dhx40, Dnajc3, Ube4b, Hsh2d, Arl8a, Cd52, Cxcl11, Mysm1, Ercc4, Rfc1, Ltbp2, Ttll10, Gm26620, Adig, Garem1, Zfp444, Sat1, Irs2, Rida, Chek2, Tagln2, Zfp984, Bend5, Cfap100,
Iigp1c, Nipsnap2, Pigl, Tmem97, Erich2, Serpinc1, Fam32a, Prdx6, Gins1, 2410002F23Rik, Fcgr4, Tmem150b, Col6a4, Mtfr2, Smim26, Pum3, Ccdc191, Atp2c1, Rorb, Coa8, Slc31a2, Evi5l, Zcchc2, Chchd2l2, Cul2,
Aqp11, Ppme1, Taar6, Cald1, Nrxn1, Zswim1, Mon1b, Tmed4, Smpd4, H2-T27, Nfkbid, Jtb, Paics, Magoh, Dhx8, Nemp1, Mideas, Ces2a, Tsc22d4, Armh1, Olfml2a, Klhdc4, Fbn1, Ripk4, Thoc3,
Tctn1, Klhl22, Tmprss7, Il21, Dpf3, Nos2, Noxa1, Kcne2, Zfp688, Ptpn13, Plscr2, Gpn3, Greb1, Rgs18, Cryz, Mettl9, Fkbp8, Uqcrb, Rab8a, Nudt6, Aars2, Med7, Gata3os, Med1, Cep78,
Gm29427, Parp10, Gse1, Glud1, Rpl5, Med20, Efna4, Slc25a30, Pithd1, Ighv1-67, Zc3hav1, Smco2, Blcap, Mef2c, Slx4, Ankhd1, Nol4l, Map3k3, Lsm7, Paqr4, Arg1, Hdgfl2, Tmem154, Dusp28, Nanp,
Cops7a, Immp2l, Fam8a1, Bbx, Tyw3, Lrrc58, Alg12, Caprin1, Atp5pd, Ssna1, Etv5, Rflnb, Edem2, Nek6, Rnf207, Stx7, Fam111a, Plec, Rpusd2, Snx11, Ncoa7, Mtg1, Golt1b, Asb10, Isy1,
Ldlrad4, Rpap2, Sec23ip, Ist1, Dgat1, Isl2, Prim1, Pibf1, Cracr2b, Slc12a3, Kctd13, Zfyve26, Ephb2, Rgp1, Itpk1, Ing1, Cish, Sdhaf4, Cacnb4, Gm28374, Dcaf6, Lrrc66, Rhov, Dpagt1, Slc35c1,
Ncdn, Nfyb, Npdc1, Txnl4b, Plod1, Prpf39, Ndufa11, Acer3, Tfpi, Polr3c, Il19, Elp3, Adap1, Blm, Foxk2, Muc6, Ehd2, Ermp1, Cep104, Zfp617, Zfyve28, Ilf3, Rpl31, Caml, Zfyve19,
Map1s, Sla2, Nr1h3, Or55b4, Atg12, Fez2, Odf2l, Fimp1, Farsa, Maneal, Ceacam13, Rrp36, Traip, Asxl1, Tmem108, Rsbn1, Traf6, Pycr2, Haus8, Polr3f, Mtnap1, Sting1, Tmem219, Rdh13, Tmem236,
P3h4, Arhgef5, Slc49a4, Rgs13, Golgb1, Arhgap21, Slc38a8, Stoml2, Tstd2, Ccni, Pdlim1, Whr1, Stxbp4, Bcr, Top2b, Gtf3c5, Or2h2, Mrpl57, Fam151b, Wdr76, Ms4a6c, Fbxo41, Cd74, Api5, Acap3,
Aunip, Ncapg2, Fbxw10, Polr1h, Prok1, Pdgfra, Flnb, Arid3b, Arhgef12, Slc9a1, Arhgef19, Atp8a1, Nat2, Irak3, Lcp1, E130116L18Rik, Shcbp1, Ice1, Baz2b, Tmt1a, Krtdap, Atg9a, Stil, Tlcd2, Gas2l3,
Vps4a, Sac3d1, Gatd3a, Gm6658, Klc1, Abcc5, Ndufb3, Llph, Hspg2, Dnttip2, Nf2, Paip2b, Gimap4, Pqbp1, Clk4, Pmepa1, Fcrl5, Ndor1, Urm1, Hivep3, Tcn2, Glis2, Asph, Ccdc180, Slc25a42,
Tmem100, Trmt11, Fh1, Kctd12, Foxp2, Raver1, Ifi27l2a, Rasgef1c, Rabac1, Rdh1, Gm20695, Bcl2l12, Pdhx, Boll, Slc25a1, Ndufs4, Ffar2, Bckdhb, Coa4, Kynu, Nqo1, Cimap2, Smndc1, Kcnk13, Slc39a2,
Sun3, Spta1, C8g, Rnf113a1, Meaf6, Mtnd5, Ifitm7, Ppp1r3e, Cept1, Gprasp1, Guca2b, Slc60a2b, Cep192, Cdpf1, Lamtor3, Ccdc9, Dedd, Dpy19l3, Mpz, Klhdc3, Pygb, Tmem198b, Tmed3, Gpr132, Cd200r4,
Trmt44, Golga5, Wdr75, Necab1, Slamf1, Nicn1, Zfp106, Abitram, Kctd6, Trav6-3, Igsf8, Il6st, Rgs19, Nfkb2, Cx3cr1, Mcam, Eif5a, Tmem115, Soat1, Golph3, Pde6a, Arpc3, Ebag9, Pgam1, Lysmd3,
Naa38, Dnai2, Cnep1r1, Il17a, Immt, Ubr7, Rab11b, Zfp958, Yae1d1, Ahsa1, Fbxo34, Ntaq1, Fancd2, Ankrd17, Rab5a, Camsap2, Mtnd4l, Trdv2-1, Egf, Mcm8, Lars2, Lrrc41, Zfp740, Dynlt3, Cacng2,
Comtd1, Flacc1, Vegfa, Anxa11, Dusp7, Cnn2, Twsg1, Lgals9, Zmiz2, Adrm1, Zdhhc1, Fam120c, Git1, Dolk, Armc8, Laptm4b, Tjap1, Hs1bp3, Mcfd2, Tceal9, Pxmp4, Ccne2, Csta2, Mafk, Cnpy4,
Pou6f1, Fsd1l, Rufy2, 3110001I22Rik, Acd, Rbis, Ngly1, Usp33, Bpifb4, Mllt11, Cstf3, Arhgap26, Zmat2, Prmt5, Abcb4, Dtd1, Elovl6, Pdlim5, Gpld1, Pcbp1, Fam204a, Rae1, Cd4, Cdkal1, Nptn,
Rasgrf2, Dclre1a, Apc2, Fndc3c1, Cep350, Cdk5rap3, Cavin3, Arhgap27, Cops2, B9d2, Kcnj9, Znrf1, Tle3, Phf13, Mpv17l, Rexo4, Gnb1l, Cfap298, Pcmtd1, Or13p4, Myo5c, Pla2g12a, Txlnb, Minpp1, Wbp4,
Arpc4, Cerkl, Samd1, Efna3, Gm19345, Knstrn, Trappc6b, Macir, Ndufb7, Rab1a, Stk16, Kcnmb3, Gpr84, Gm8094, Extl1, Pola2, Ropn1l, Dnaaf4, Col4a5, Mc1r, Chd8, Ubl5, Kmt2e, Bmal2, Mrgpre,
Zfp219, Map3k2, Dpysl2, Tm2d1, Rbl2, Prorp, Ddt, Zfp386, Fbxo25, Vsig4, Dnajc10, Lgr6, Tma7, Srbd1, 2610042L04Rik, Mast4, Fbxw8, Spesp1, Acot3, Esyt1, Nrdc, Plce1, Ptprr, Pgp, Strada,
Taf1b, Dusp8, Aox4, Arid1a, Rraga, Mturn, Ifi209, Zfp574, Src, Cdc42se2, Appl2, Wdr83, Insig1, Ncoa5, Msh5, Tnxb, Ube2v1, Nsd2, Crnkl1, Lamc2, Zfand4, Bsnd, Rab13, Hars1, Cd101,
Grm6, Elk1, Timmdc1, 2210418O10Rik, Hikeshi, Sack1a, Tmc3, Chst11, Jak2, Fbxl12, Thoc2l, Marchf2, AI987944, Lgalsl, H2-DMa, Prkrip1, Umad1, Zng1, Spmip2, Usp30, Snx32, Fam90a1b, Uggt2, Gm6899, Hmgn1,
Exd1, Rab19, Mapk1ip1l, Borcs5, Acp6, Mrpl45, Mylip, Dcaf15, Slc37a2, Uba52, Txndc16, Mnd1, Ect2l, Adgrg5, Cd247, Camk2a, Ciao1, Flvcr2, Hfm1, Mzt2, Erich6b, Adipor2, Nsmce2, Efcab7, Sbk1,
Rassf4, Fbxo38, Zfp738, Crbn, Zfp322a, Slc10a2, Mpzl1, Slc39a1, Mpp7, Ccl25, Ube2d2a, Lpin2, Vps45, Ifi206, Laptm5, Zkscan5, Rpl32, Slc5a3, Lhx4, Setd1a, Zdhhc4, Rnf157, Allc, Mark4, Eny2,
Atp1a2, Tomm6, Tln1, Oxnad1, Stx18, Csf2ra, Atp8a2, Slc12a6, Ptprc, Vdac1, Zfp580, G6pc2, Tmem266, Mthfd1l, Snrpb, Loxl3, Nsun2, Fat4, Coro1b, Maml2, Septin7, Mgat4b, Ubr2, Fbp2, Mthfsd,
Ahsa2, Prkaa1, Casp9, Lrp12, Hook1, Rpn1, Fv1, Zdhhc12, Mroh4, Cd300c, Actl7b, Ano6, Spata31d1e, Sez6l2, A830005F24Rik, Cryba2, Ppp1r35, Ccdc38, Trio, Gmeb2, Vps28, Eml4, Rasal2, Pik3c2a, Sap30l,
Igkv6-17, Stap1, Xaf1, Gstp1, Twnk, Rassf8, Hsd17b4, Zfp423, Eif4ebp1, Tafa2, Iqgap3, Tapbp, Fbxo45, Ccr3, Grid2ip, Rapgef1, Nop56, Scml4, Fgd1, Arrdc2, Rgs1, Gins3, Mrps22, Prelid2, Cobll1,
Rnf115, Tdrd5, Eaf1, Klhl35, F13a1, Bin3, Castor2, Zfp207, Gpsm2, Pnpla3, Safb, Hyls1, Triobp, Nat8l, Gm26920, Snx27, Supt5, Rpl22l1, Adrb2, Pctp, Krtap10-34, Romo1, Usp21, Nbeal1, Serpinb12,
Epb41l4b, Abl1, Hk2, Ccnl1, Ppp1r16b, Foxc1, Galnt4, Actg1, Nrn1l, Stoml1, Spring1, Gstt3, Tprg1l, Snw1, Slc4a11, Pdk2, Ap5m1, Nol7, Slc25a16, Rabgap1l, Med4, Rbm4b, Foxj1, Lrp5, Sc5d,
Ccl24, Gpr141, Sox5, Gpatch1, Ubxn2b, Cry2, Gm5617, Vapa, Ccpg1, Klhl29, Setx, Eftud2, Lad1, Ttc1, Pus3, Gm614, Ctnna3, Slc72a1, Endog, Map2k5, Arhgef18, Cryba1, Kiss1r, Sema6a, Kdm4c,
H2ac20, Pkd1l2, Fmr1, N4bp2l2, Agl, Zfp867, Arhgap19, Wdpcp, Pitrm1, Mgat3, Magi3, Upk3b, Znrf3, Acmsd, Mfap3l, Xab2, Foxo4, Ndufa7, Nthl1, Hmbox1, Csnk2a2, Echdc3, Ccnq, Kazald1, Oc90,
Tomm5, Polr3h, Pomc, Tpm3, Gnpda1, Rundc3a, Gm10762, Abracl, Zmynd8, Jun, Scimp, Nolc1, Cdc20, Frmd4b, Sdhc, Timcc, Foxb1, Nol10, Otogl, Or10aa1, Faap20, Tm2d3, Ung, Exoc4, Ranbp3,
Triap1, B3galnt2, Glrx3, Akr1c13, Sec22b, Slc25a45, Bora, Cacna1a, Ebp, Zfp787, Tmem229b, Mnt, Uqcc5, 4933406P04Rik, Ska1, Lypd8, Mtrex, Mta1, Csk, Col4a1, Rbm19, Lrrc47, Cspp1, Cd44, Arid3c,
Ahctf1, Il20, Smim13, Rfx4, Ndc1, Vezt, Akr1e1, Sf3b6, Gclc, Izumo4, Itpka, Eif3j1, Cbs, Ing2, Acot7, Atp5mk, Ighmbp2, Tmem109, Sav1, Map4k4, Prdm6, Gid4, Dennd11, Ccdc14, Gm12830,
Rfx1, F5, Mageb3, Eef1a1, Fkbp5, Commd8, Togaram1, Cdca7l, Kmt5a, Srp14, Ccdc83, Ankrd35, Stard9, Pdcd6ip, Sgip1, Garin1b, Dnali1, Ilrun, Trdv1, Thap12, Gatad1, Lpxn, Zmat4, Rsph3a, Clcn4,
Dph3, Tmed9, Sacm1l, Mettl1, Zfp760, Tanc1, Tmem35b, Med30, St3gal2, Gen1, Tmem200a, Rere, Asic3, Pdlim7, L3mbtl2, Rgs16, F2rl3, Haus7, Styxl1, Crocc2, Arpc2, Slc9a4, Ccdc77, Nrxn2, Slk,
Pnpo, Fcgbpl1, Cd2, Nelfa, Sir2l1, Crim1, Plekhh2, Dpm1, Slc25a38, G2e3, Plcg1, Odad1, Usp16, Scamp1, Spr, Cpt1b, Steap3, Zfp563, Snrnp27, Pld3, Ankmy1, Mcoln1, Lats2, Heatr1, Snx8,
Phkb, Fbxo22, Plcb3, Gm28539, Cldnd1, Fam161a, Rnase12, Gtpbp1, Ppp3r1, Csnk1g3, Vars1, Arnt, Prr9, Snx12, Nup155, Pdss1, Smg8, Eaf2, Rnf26, Zbtb12, Rfx3, Or10aa3, Npff, Ticrr, Tpst2,
Trpv2, Arl8b, Tmem80, Polr2d, Tmc8, Lyrm2, Rbm45, Pkd1l3, Pjvk, Washc5, Cog7, Cnnm2, Utp6, Ift172, Ebf3, Spn, Dhrs9, Gm10719, Cenpe, Rnf122, Cox7b, Dffb, Dzip1, A730061H03Rik, Tipin,
Plagl2, Asap1, Klhdc2, Adcy9, Trp53rkb, Siah3, Rhebl1, Irgm2, Cdc42ep4, Cox11, Mycl, Dyrk1b, Ang, Arhgef15, Ptpro, Amer1, Kcnd3, Hagh, Hycc1, Abhd17a, Tnnt3, Vamp2, Tmem127, Macrod2, Evpl,
Cd200, Ccdc157, Col26a1, Ubr3, Elp4, Kdm1a, Foxn3, Cep97, Tmem184b, Tec, Adpgk, Gadd45g, H2-M3, Paip2, Dnaaf5, Naalad2, Kank3, Zfp493, Sbno1, Garnl3, Traf5, Polr3b, Cebpz, 4930522L14Rik, Gpr137,
Mrpl49, Hcfc1, Slc7a8, Jmjd8, Srrm2, Dbp, Aste1, Gabrg1, Spz1, Ufsp1, Arsb, Surf2, Cysrt1, Cfap20, Rem2, Gm10384, Dkc1, Uhrf1, Gcfc2, Frg2f1, Tigar, Ssu72, Cd200r3, Cacng3, Smox,
Tab1, Naxd, Akap1, Lrrk1, Trav2, Rrp12, Prxl2a, Mamstr, Caprin2, Ccnc, Ccdc78, Slc7a6os, Bst2, 4930432M17Rik, Fam114a1, C1rl, Prr13, Syngr4, Ajm1, Mndal, Cenpl, Nectin3, Manbal, Tbc1d24, Traj24,
Arl6, Lrrc32, Fosb, Cycs, Ddx23, Borcs7, Limd2, Usp6nl, Mrnip, Zfp382, Ripor2, Kifbp, Trav15-1-dv6-1, Cmtm7, Vdac2, Wasf2, Egfl7, Gm6034, Fam78b, Slc27a5, Zfp773, Taok1, Trappc8, Pacrg, Ttc8,
Csrp1, Zfp184, Pbx3, Atrip, Stfa3, P4hb, Itih5, Dnaaf8, Ypel5, Tnfsf4, Tnpo3, Krtap2-20, Telo2, Topors, A2ml1, Slfn8, Anp32b, Myo10, Krabd3, Hnrnpc, Pak4, Mpzl2, Stip1, Rps2, Pum1,
Pkd1l1, Phka1, Aldh16a1, Pttg1, Gm10840, Ppp1r7, Selenok, Lcorl, Ift70a1, Pafah2, Supt7l, Pot1a, Nxn, AW554918, Wiz, Skic2, Rapgef3, Tcf12, Rftn2, Bag6, Frmd4a, Mfap3, Zfp942, Myzap, Dohh,
Slfn5, Adk, Rpl30, Csf2rb, Zc3h7a, Gm20517, Ppp1r14b, Dhx9, Eef2kmt, Ric1, Or12j2, Dmap1, Birc7, Alg5, Ift38, Dph2, Hmgb3, Dync1li2, Lyrm4, Mutyh, Tmc5, Foxd1, Slc25a25, Chtf18, Zfp27,
Mapkap1, Arl10, Minar1, Med17, Eif4g3, Gusb, Lyz2, Prkn, Rpl36, Ddx55, Trmo, Agtpbp1, Rab5b, Cd69, Zfp251, Garin5a, Cd300lf, Sumf1, Rph3al, Cd302, Gipc2, St3gal6, Cog5, Entpd3, Ece2,
Pik3r4, Il20rb, Mrpl21, Plppr4, Phldb3, Zkscan14, Zfp384, Or2ag1b, Rdh16f1, Pex11b, Gnat1, Plekho1, Zp3r, AY074887, Ighv1-18, Isoc1, Stk32c, Dcaf11, Fnbp1l, Bsdc1, Adgrv1, Prdm10, Nbeal2, Memo1, Rps20,
Polr3e, Stab1, Kbtbd7, Gm10715, Btg3, Entpd1, Bivm, Zfp560, Tlnrd1, Dusp19, Bhlhe41, Or10g1b, Zmat1, Atp5mf, Exd2, Pde5a, Tubgcp6, Kctd20, Ap4b1, Abhd3, Cd8a, Abcg8, Spc25, Cox8a, Slc33a2,
Gpr160, Alox8, Tma16, Ess2, Ryr3, Eya1, Zfp974, Dll4, Rcor3, Sapcd2, Usp4, Rfc4, Pex13, Nherf1, Srsf7, Dennd2c, Esd, Uri1, Gbp10, Otop2, Wdr86, Neurl1b, Arhgdib, Dlx2, Dclk2,
Nek11, Mrpl11, Kcnmb4, Plod3, Osbpl2, Gpr19, Rab18, Pgs1, Ptger1, Itgb1bp1, Prdm4, Rxfp1, Tspyl1, Ipp, Adamts6, Tsg101, Hsf1, Med14, Cox14, Stard4, Cabin1, Leng1, Cat, Fzd9, Pygl,
Doc2a, Pycr1, Sema6b, Mogat1, Fyttd1, Arhgap31, Or4c10, Prrt1, Wdr4, Lrrc49, Ift56, Nectin2, Nop2, Ap1b1, Polr2j, Cep70, 1700020L13Rik, Ilk, Dhx36, Nme1, Inpp5b, Smarca5, Rassf5, Klhl10, Bhlhe40,
Suz12, Hsd17b13, Ttc33, Anapc2, Exosc5, Snx24, Cdca8, Ddx39b, Acot13, Zc3h12d, Was, Zfp712, Mllt10, Abhd12, Col11a2, Psmb7, Samd9l, Lnpk, Ppp1r37, Kcnrg, Rbm48, Atg5, Mrpl18, Pecr, Ulk4,
Kcnj10, Fbxo21, P2ry14, Nsun3, Barhl2, Vps50, Atn1, Eps15l1, Lypd3, Plcd4, Gm49342, Deptor, Ggct, Nr2c2, Ddx10, Syde1, Pdcd5, Clca4b, Ahi1, Slc60a1, Vash2, Nup35, Slc25a5, Clock, Frmd5,
Pphln1, Osbpl10, Siah2, Zfp637, Rfc5, Il1rl1, Pag1, Sord, Inpp5k, AU040320, Mitd1, Slc67a1, Tmem204, Gm27029, Abcg1, Mroh3, Tmem143, Comt, Erich5, Duox2, Ltbp4, Wdr44, Eif2ak4, Dpm2, Psmd1,
Lap3, B3galt6, Rad51, Taf10, Ccno, Gm11175, Il3ra, Smg1, Ccm2l, Tsc1, Dap, Mrpl33, Ttbk2, Plau, Tmem184a, Slu7, Sbk2, Pip4p2, Arhgdia, Fam53c, Ggh, Dtymk, Trpm5, Rasl10b, Umodl1,
Ints2, Map3k10, Dpp3, Cc2d1b, Fam76b, Fis1, Slc7a5, Ccnt1, Lgals3, Mettl17, Nek4, Sec14l1, Erlin2, Camk2g, Or4c3, Atp9b, Nit1, Tpd52l2, Polq, Il17rb, Gm9758, Mpdu1, Gfpt1, Gmcl1, Ap3m1,
6430548M08Rik, Ggnbp1, Gpha2, Rbbp6, Stambp, P2ry10, Rnf130, Arhgap25, Atp5if1, Arpp19, Hoxd3, Crmp1, Uxs1, Atp1b2, Klre1, Mtco2, Celf6, Tmem168, Tcf19, Babam2, Atp5mg, Sdad1, Mtss1, Smurf1, Atg4d,
Gtf2f1, Abhd8, Armc5, Rhoa, Scd3, Bpifa1, Ppard, Faf1, Slc25a24, Myo1h, Csta3, Dzip3, Rev1, Iqank1, Aip, Dusp15, Rbbp7, Tulp4, Rhbdd1, Klhl28, Cox7a2, Cox5b, H2ac8, Pspc1, Rps21,
Nfkbib, Arhgef2, Wtap, A630010A05Rik, Il27, Sfxn4, Mrps26, Esyt2, Cox17, Ccnb2, Cenpi, Ppm1d, Dmac2, Cnppd1, Galnt10, Slc25a44, Ebpl, Ecm1, Hsd11b1, Grap, Emp3, Xk, Tfip11, Wdr59, Grhl3,
Slc38a6, Acox1, Ppcs, Or2t1, Unc5cl, Ak3, Arl13b, Rplp2, Ntn5, Oxsm, Kctd17, Myo6, Ghdc, P2rx4, Csnk1g1, Kdm4d, Taf1, Macroh2a1, Gnpat, Mrpl16, Enho, Bcl3, Nkiras2, Pyurf, Igsf3,
Slc16a13, Zfp275, Ttc38, Klhl24, Adam17, Tmem256, Ndufs2, Idh3b, Ttc17, Serinc5, Mdh1b, Mrpl23, Cyp4f13, Cdkl3, Pum2, Smap2, Dnai4, Chmp1a, Cpsf4, Sh3yl1, Pcbp4, Birc2, Sh3gl1, Tmem165, Pxdn,
Crtac1, Srp9, Ttc39a, Wdhd1, Col1a2, Rhpn1, Cbl, Pm20d2, Pgam5, Cst7, Foxo1, Nkd1, Hspe1, Man2b1, Kpna1, Rad51ap1, Pdxdc1, Zfyve1, Guk1, Tbc1d10c, Cdc73, Popdc3, Col9a3, Chm, Msh6,
Ablim1, Hnrnph1, Mettl18, Mx1, Rpp40, Syngr2, Vav2, Srsf1, Med16, Bend3, Zfp708, Derl2, Strc, Pear1, Zfp239, Dis3l2, Itga8, Kifc2, Oit3, Ndufb5, Ddit3, Pomgnt1, Anapc13, Atrx, Rbpjl,
Dusp14, Cpne1, Zfp746, Idua, Rhoc, Srd5a3, Smap1, Dpy19l1, Tinf2, Nat9, Cog4, Dhx57, Mob1b, Washc4, Tal1, Rpl18, Coq7, Ttll8, Gltd3, Rab39a, Mpv17, Arl6ip6, Myo9b, Klk9, Tpgs2,
Thoc1, Cyp27a1, Lyrm1, Riok2, Flcn, Rnf141, Ankrd16, Tcaf2, Tcerg1, Mmgt2, Acadvl, Atp5mc1, Hspa9, Zc3hav1l, Rfc2, Usp12, H2-Oa, Man1c1, Cyp2c50, S1pr1, Phf10, Med10, Tprkb, Fam89b, Ccr4,
Rps27, Mdp1, Tle5, Kbtbd11, Vma21, Ddrgk1, Ywhaz, Epn1, Krtap28-13, Abcc1, Rbpj, Hfe, Lrig2, Phf2, Zfp36l1, Bltp3b, Lbh, Gm37240, Usp38, Lrrc56, Cep44, Or2d3c, Chpf2, Ccdc13, Lamb1
